Gene set: clathrin-coated vesicle cargo loading
Species: Homo sapiens
Database: Harmonizome dataset GO Biological Process Annotations 2023
Link: http://amigo.geneontology.org/amigo/term/GO_0035652
Set type: biological process
Association: gene-biological process associations from curated gene annotations
Measurement: association by literature curation

Genes (7):
- AP3B1 (adaptor related protein complex 3 subunit beta 1)
- AP3B2 (adaptor related protein complex 3 subunit beta 2)
- AP3D1 (adaptor related protein complex 3 subunit delta 1)
- AP3M1 (adaptor related protein complex 3 subunit mu 1)
- AP3M2 (adaptor related protein complex 3 subunit mu 2)
- AP3S1 (adaptor related protein complex 3 subunit sigma 1)
- AP3S2 (adaptor related protein complex 3 subunit sigma 2)
